GO term: negative regulation of SREBP signaling pathway
Species: Candidozyma auris
Database: Gene Ontology annotations
Description: Any process that stops, prevents or reduces the frequency, rate or extent of the SREBP signaling pathway.
Identifier: GO:2000639
Synonyms: negative regulation of SREBP-mediated signaling pathway; negative regulation of SREBP-mediated signalling pathway
Parent terms: is a negative regulation of intracellular signal transduction; is a regulation of SREBP signaling pathway
Regulates: negatively regulates SREBP signaling pathway
Aspect: biological process
Evidence codes: IEA electronic annotation

Genes annotated directly (2):
- B9J08_004647: acts upstream of or within, IEA
- B9J08_003216: acts upstream of or within, IEA
